GO0030286 dynein complex
Homo sapiens, miEAA, miRWalk GO mature

microRNAs (15):
hsa-miR-502-3p, hsa-miR-130b-3p, hsa-miR-19b-3p, hsa-miR-335-5p, hsa-miR-433-3p, hsa-miR-331-3p, hsa-miR-18a-5p, hsa-miR-22-3p, hsa-let-7a-5p, hsa-miR-181a-5p, hsa-miR-149-5p, hsa-miR-148a-3p, hsa-miR-155-5p, hsa-miR-125b-5p, hsa-miR-124-3p
